primary pigmented nodular adrenocortical disease
Homo sapiens, Rat Genome Database disease ontology annotations

An adrenal cortex disease characterized by small to normal sized adrenal glands containing multiple small cortical pigmented nodules.

Identifier: DOID:0060280
Synonyms: PPNAD
Parent terms: is a adrenal cortex disease
Child terms with annotated genes: primary pigmented nodular adrenocortical disease 1 (2); primary pigmented nodular adrenocortical disease 2 (1); primary pigmented nodular adrenocortical disease 3 (1); primary pigmented nodular adrenocortical disease 4 (1)
Evidence codes: ISS sequence or structural similarity

Genes annotated directly (1):
- PRKAR1A (protein kinase cAMP-dependent type I regulatory subunit alpha): ISS from MouseDO

Further genes annotated to more specific terms (4):
- GNAS (GNAS complex locus)
- PDE11A (phosphodiesterase 11A)
- PDE8B (phosphodiesterase 8B)
- PRKACA (protein kinase cAMP-activated catalytic subunit alpha)
